# PMC4791758-13046 2016 317 MOESM3 ESM.xlsx-Up Secreted Genecards-Symbol

Organism: Homo sapiens
Source: Enrichr library Rummagene signatures
Set type: gene sets mined from supplementary tables of open-access papers
Resource: https://rummagene.com/

Labelled up (183):
GBP2, POSTN, COL12A1, DKK1, LYZ, OLFML2B, ISLR, XDH, SLPI, ANTXR2, LGALS1, OAS1, DMBT1, CCL3, SRPX2, CKLF, CCL3L3, PLAUR, CXCL5, MMP12, COL1A1, ADAMTS2, ADAMTS12, PXDN, MUC4,
SERPINB3, ISM1, CCL18, COL8A2, LAMA3, ECM1, CXCL16, FBN1, APOL2, EFNA1, ULBP1, LAMA4, ENDOD1, FAP, FCGR3A, GPC6, PSG1, PSG6, TNFSF11, NMU, APOC1, PSG4, MMP9, HBEGF, LAMB3,
GBP1, SDC4, SPARC, MUC20, OLR1, ISG15, SFTA2, APOE, IFI30, WFDC2, EPYC, CEACAM6, NBL1, TAFA5, AGR2, FN1, IGFBP3, COL16A1, LCN2, MUC5B, PSG3, GREM1, IGFBP5, OLFM4, MR1,
COL8A1, SFN, SDC1, SERPINB5, CXCL14, MFGE8, SERPINB2, TNFSF13B, LGALS3BP, TGFB2, CTSB, CCN4, PLAU, MMP7, MFAP5, IL18, DKK3, ZG16B, CP, CALU, TGFB1, NRP2, CCL20, ITGBL1, COL11A1,
IL1RAP, FCGR3B, AGR3, ADAM12, SEMA3C, COL5A1, MFAP2, EREG, FNDC1, MSLN, PSG7, TNFRSF11B, MET, CXCL2, CD55, SPON2, COMP, MEGF6, CEACAM7, MMP28, COL10A1, GBP3, ANXA2P2, LIF, MMP1,
AEBP1, F5, ULBP3, MDK, CXCL6, IL1R2, MMP11, WNT5A, CCL3L1, BGN, COL4A1, ANXA2, CTHRC1, ULBP2, ADAM28, TFPI, VCAN, KITLG, PLAT, CEACAM5, LOXL2, REG4, TFF1, PSG8, LOX,
LAMC2, TIMP1, TREM1, ADAM9, PLA2G7, SERPINB4, PSG9, KLK10, COL5A2, CFB, TGFBI, WNT2, SERPINA1, CEACAM1, IL1RN, LOXL1, MICOS10-NBL1, INHBA, CXCL3, C1QTNF3, LGALS3, HPSE, APOL1, PCSK5, EDIL3,
CXCL10, SPOCK1, MATN3, CORIN, COL1A2, SPP1, CXCL1, COL3A1

Study: PMC4791758
